phagocytosis
Sus scrofa, Gene Ontology annotations

A vesicle-mediated transport process that results in the engulfment of external particulate material by phagocytes and their delivery to the lysosome. The particles are initially contained within phagocytic vacuoles (phagosomes), which then fuse with primary lysosomes to effect digestion of the particles.

Identifier: GO:0006909
Parent terms: is a endocytosis
Child terms with annotated genes: phagolysosome assembly (11); phagocytosis, recognition (5); phagocytosis, engulfment (19); Fc-gamma receptor signaling pathway involved in phagocytosis (3); apoptotic cell clearance (24)
Aspect: biological process
Evidence codes: IBA biological aspect of ancestor; IEA electronic annotation; ISS sequence or structural similarity

Genes annotated directly (6):
- ANXA1 (annexin A1): involved in, IBA; IEA; ISS
- AXL (AXL receptor tyrosine kinase): involved in, IBA; IEA
- LEP (leptin): involved in, ISS; IEA
- LEPR (leptin receptor): involved in, IEA; ISS
- MERTK (MER proto-oncogene, tyrosine kinase): involved in, IBA; IEA
- TAFA4 (TAFA chemokine like family member 4): involved in, IBA; IEA

Genes annotated directly: involved in, IEA (16):
- NCF4 (neutrophil cytosolic factor 4)
- AGER (advanced glycosylation end-product specific receptor)
- NCF2 (neutrophil cytosolic factor 2)
- PECAM1 (platelet and endothelial cell adhesion molecule 1)
- MESD (mesoderm development LRP chaperone)
- MYD88 (MYD88 innate immune signal transduction adaptor)
- CORO1A (coronin 1A)
- GULP1 (GULP PTB domain containing engulfment adaptor 1)
- TICAM2 (TIR domain containing adaptor molecule 2)
- GAS6 (growth arrest specific 6)
- ICAM4 (intercellular adhesion molecule 4)
- TREM2 (triggering receptor expressed on myeloid cells 2)
- ABL1 (ABL proto-oncogene 1, non-receptor tyrosine kinase)
- RAB11FIP2 (RAB11 family interacting protein 2)
- ITGB2 (integrin subunit beta 2)
- TLR4 (toll like receptor 4)

Genes annotated directly: involved in, IBA (4):
- JMJD6 (jumonji domain containing 6, arginine demethylase and lysine hydroxylase)
- TYRO3 (TYRO3 protein tyrosine kinase)
- ELANE (elastase, neutrophil expressed)
- MST1R (macrophage stimulating 1 receptor)

Further genes annotated to more specific terms (45):
- ADGRB1 (adhesion G protein-coupled receptor B1)
- AIF1 (allograft inflammatory factor 1)
- ALOX15 (arachidonate 15-lipoxygenase)
- ARHGAP25 (Rho GTPase activating protein 25)
- BECN1 (beclin 1)
- BIN2 (bridging integrator 2)
- CDC42 (cell division cycle 42)
- CLCN2 (chloride voltage-gated channel 2)
- CLEC7A (C-type lectin domain containing 7A)
- CLN3 (CLN3 lysosomal/endosomal transmembrane protein, battenin)
- DNASE2 (deoxyribonuclease 2, lysosomal)
- FCGR1A (Fc gamma receptor Ia)
- FCN2 (ficolin 2)
- HAVCR1 (hepatitis A virus cellular receptor 1)
- HMGB1 (high mobility group box 1)
- IFNG (interferon gamma)
- ITGAV (integrin subunit alpha V)
- ITGB3 (integrin subunit beta 3)
- MEGF10 (multiple EGF like domains 10)
- MSR1 (macrophage scavenger receptor 1)
- MYH9 (myosin heavy chain 9)
- MYO1G (myosin IG)
- NOS2 (nitric oxide synthase 2)
- NR1H3 (nuclear receptor subfamily 1 group H member 3)
- PIKFYVE (phosphoinositide kinase, FYVE-type zinc finger containing)
- RAB14 (RAB14, member RAS oncogene family)
- RAB20 (RAB20, member RAS oncogene family)
- RAB32 (RAB32, member RAS oncogene family)
- RAB34 (RAB34, member RAS oncogene family)
- RAB39A (RAB39A, member RAS oncogene family)
- RAB7B (RAB7B, member RAS oncogene family)
- RARA (retinoic acid receptor alpha)
- SCARB1 (scavenger receptor class B member 1)
- SH3BP1 (SH3 domain binding protein 1)
- SRPX (sushi repeat containing protein X-linked)
- TGM2 (transglutaminase 2)
- THBS1 (thrombospondin 1)
- TIMD4 (T cell immunoglobulin and mucin domain containing 4)
- TMEM175 (transmembrane protein 175)
- TYROBP (transmembrane immune signaling adaptor TYROBP)
- VAMP7 (vesicle associated membrane protein 7)
- XKR4 (XK related 4)
- XKR6 (XK related 6)
- XKR7 (XK related 7)
- XKR8 (XK related 8)
